# 18508997-Table4a

Organism: Homo sapiens
Source: Harmonizome dataset GeneSigDB Published Gene Signatures
Set type: PubMedID
Association: gene-PubMedID associations by PubMedID of publication reporting gene signature
Measurement: association by data aggregation

Genes (15):
- BCL2L13 (BCL2 like 13)
- CLU (clusterin)
- DKK3 (dickkopf Wnt signaling pathway inhibitor 3)
- FBLN2 (fibulin 2)
- FMOD (fibromodulin)
- GABPB2 (GA binding protein transcription factor subunit beta 2)
- ITGB1 (integrin subunit beta 1)
- MAPK6 (mitogen-activated protein kinase 6)
- MMP2 (matrix metallopeptidase 2)
- NUCLEOLIN (nucleolin multifunctional protein)
- SLC39A13 (solute carrier family 39 member 13)
- SMOC2 (SPARC related modular calcium binding 2)
- TIMP3 (TIMP metallopeptidase inhibitor 3)
- TOMM40 (translocase of outer mitochondrial membrane 40)
- ZNF71 (zinc finger protein 71)

Study: PMID:18508997
Link: http://genesigdb.org/genesigdb/signaturedetail.jsp?signatureId=18508997-Table4a
